Organism: Homo sapiens
Source: MSigDB 2026.2.Hs, GO biological process

Members (223):
EGLN3, EPHA7, ZNF212, PRKCG, TRIM2, GSK3B, VEGFB, BBC3, MYB, TFAP2B, EGLN1, NPPC, RAD21, CCL3, PRKN, DIABLO, HYOU1, NAIP, SNCA, TRAF7, CASP12, ATF2, NRP1, NR3C1, FAIM2,
CASP5, CTNNB1, NOS1, CLCF1, SIX4, MIR212, CASP7, FAM162A, CX3CR1, CDK5, JAK2, AKT1, RIPK1, PRNP, PARK7, VSTM2L, CASP14, CCL2, CASP3, SRPK2, TERT, WNT1, CFLAR, CNTF, UBB,
PCSK9, MEF2C, TMBIM1, CX3CL1, TREM2, APP, LONRF2, ADCY10, SIX1, CRLF1, EGLN2, NTF4, LIG4, TMBIM4, FOXB1, NRBP2, ATF4, PAWR, GRID2, GSK3A, ERBB3, FCGR2B, MT3, MAG, ATP13A2,
MAP3K11, DKK1, GRM4, BNIP3, BTG2, AKT1S1, ISL1, CPEB4, ARMCX5-GPRASP2, FGF2, MIR15B, NDNF, FGF20, NTF3, SEMA3E, HRK, TFAP2A, KCNB1, AGAP2, CASP1, SCN2A, CASP4, LGMN, TGFB2, ADORA2A,
SET, EN2, SNX6, SIAH1, FOXO3, CLU, MTNR1B, MIR181C, ZPR1, KDM2B, GRINA, ITGA1, BDNF, FASLG, EGR1, NSMF, PTK2B, MIR200A, NGFR, NTRK2, NTRK1, UNC5B, SIGMAR1, PLA2G3, TRPC5,
TNF, FBXO7, KDR, IL10, CITED1, PYCR1, PRKCI, CLN3, BAX, CASP9, FYN, MDK, FZD9, NF1, RASA1, MIR132, TOX3, WFS1, AIFM1, NPR2, TYRO3, ABL1, CHL1, GDNF, MIR195,
TNFRSF21, MCL1, ADNP, GRN, RETREG1, CDK5R1, NFATC4, IL6ST, VPS54, GPRASP3, HSPG2, PRODH, NUPR1, BCL2, UCN, CASP8, NAE1, CASP2, CASP6, ELK1, PITX3, TGFB3, ATN1, BOK, NONO,
NGF, HIF1A, IL27RA, BID, GAPDH, PPARGC1A, RILPL1, HTR2A, ST8SIA2, GCLC, G6PD, CASP10, SOD2, MIR98, FZD1, MAP3K5, FIS1, STAT3, LMTK1, GCLM, GRIK2, BACE1, PLXND1, DAXX, FBXW7,
SOD1, PINK1, F2R, ADAM8, NLRP1, PTPRZ1, MMP2, PPT1, MSH2, POU4F1, PARP1, PSEN1, DDIT3, FAS, CNTFR, EN1, GDF5, PHB1, SLC1A1, TUBA1A, LCN2, HTRA2, KIF14

Gene set: GOBP_NEURON_APOPTOTIC_PROCESS
neuron apoptotic process
Exact source: GO:0051402
